ZNF560
Homo sapiens, miEAA, miRTarBase mature

microRNAs (36):
- hsa-miR-1273h-5p
- hsa-miR-149-3p
- hsa-miR-1827
- hsa-miR-1910-3p
- hsa-miR-203b-3p
- hsa-miR-2467-3p
- hsa-miR-25-5p
- hsa-miR-30b-3p
- hsa-miR-30c-1-3p
- hsa-miR-30c-2-3p
- hsa-miR-3612
- hsa-miR-3689a-3p
- hsa-miR-3689b-3p
- hsa-miR-3689c
- hsa-miR-377-5p
- hsa-miR-4257
- hsa-miR-4537
- hsa-miR-455-3p
- hsa-miR-4728-5p
- hsa-miR-5694
- hsa-miR-6086
- hsa-miR-6499-3p
- hsa-miR-650
- hsa-miR-6511a-5p
- hsa-miR-6516-5p
- hsa-miR-658
- hsa-miR-6779-5p
- hsa-miR-6780a-5p
- hsa-miR-6785-5p
- hsa-miR-6788-5p
- hsa-miR-6799-5p
- hsa-miR-6807-5p
- hsa-miR-6883-5p
- hsa-miR-7106-5p
- hsa-miR-7158-3p
- hsa-miR-887-5p
